# regulation of protein secretion

Organism: Aspergillus nidulans FGSC A4
Source: Gene Ontology annotations
Aspect: biological process
Evidence codes: IEA electronic annotation

Any process that modulates the frequency, rate or extent of the controlled release of a protein from a cell.

Genes annotated directly (1):
- ANIA_05529 (serine/threonine protein kinase CBK1): involved in, IEA

Identifier: GO:0050708
Parent terms: is a regulation of protein transport; is a regulation of secretion by cell
Regulates: regulates protein secretion
